microRNA set: Shroom1
Species: Mus musculus
Database: miEAA, NPInter mature

microRNAs (6):
- mmu-miR-184-3p
- mmu-miR-1928
- mmu-miR-28a-5p
- mmu-miR-379-5p
- mmu-miR-411-3p
- mmu-miR-877-5p
